Catel Manzke syndrome
Rattus norvegicus, Alliance of Genome Resources disease annotations

A bone disease that is characterized by the Pierre Robin anomaly, which comprises cleft palate, glossoptosis, and micrognathia, and a unique form of bilateral hyperphalangy in which there is an accessory bone inserted between the second metacarpal and its corresponding proximal phalanx, resulting in radial deviation of the index finger and that has material basis in homozygous or compound heterozygous mutation in the TGDS gene on chromosome 13q32.

Identifier: DOID:0081122
Synonyms: CATMANS; hyperphalangy-clinodactyly of index finger with Pierre Robin syndrome; Index Finger Anomaly With Pierre Robin Syndrome; MICROGNATHIA DIGITAL SYNDROME; Palatodigital syndrome, Catel-Manzke type; Pierre Robin syndrome with hyperphalangy and clinodactyly
Parent terms: is a bone disease; is a Weissenbacher-Zweymuller syndrome; is a Congenital Hand Deformities
Evidence codes: IEA electronic annotation

Associated genes (1):
- Tgds (TDP-glucose 4,6-dehydratase): implicated via orthology, IEA based on TGDS (Hsa), Tgds (Mmu)
